# PLATELET ALPHA GRANULE

Organism: Homo sapiens
Source: Enrichr library COMPARTMENTS Curated 2025
Set type: proteins located in a subcellular compartment
Resource: https://compartments.jensenlab.org/Search

Genes (89):
LHFPL2, SERPINA3, A1BG, ORM1, CYB5R1, CD9, VEGFB, PDGFB, LEFTY2, VEGFD, SELENOP, TMX3, SYTL4, VPS33B, TMSB4X, MMRN1, SPARC, ITGB3, F5, SRGN, SERPING1, SERPINE1, IGF2, PHACTR2, ORM2,
ACTN1, CLU, VAMP7, PPBP, SERPINA5, LY6G6F, IGF1, ISLR, CYRIB, FERMT3, CD109, VEGFC, FGA, VWF, PROS1, STXBP3, LOC112694756, PF4, MAGED2, ITGA2B, GAS6, A2M, THBS1, STXBP1, CD36,
FGB, GTPBP2, ACTN4, PECAM1, ACTN2, TIMP1, EGF, SERPINE2, TOR4A, FGG, FN1, APOOL, F8, TGFB1, VTI1B, SERPINA1, THBS2, TREML1, QSOX1, SOS1, SLC48A1, TGFB2, PCYOX1L, TEX264, SCCPDH,
NHLRC2, KNG1, PIKFYVE, AHSG, PLG, APP, APLP2, FBF1, TGFB3, PDGFA, OLA1, SERPINF2, PCDH7, F13A1
